Disease: Lymphomatoid Granulomatosis
Species: Homo sapiens
Database: DisGeNET, all sources
UMLS: C0024307
Class: Neoplastic Process

Score below 0.1, mostly text-mined (11):
- CD3E (CD3 epsilon subunit of T-cell receptor complex)
- CRYGD (crystallin gamma D)
- FCGR3A (Fc gamma receptor IIIa)
- FCGR3B (Fc gamma receptor IIIb)
- ITK (IL2 inducible T cell kinase)
- NCAM1 (neural cell adhesion molecule 1)
- PECAM1 (platelet and endothelial cell adhesion molecule 1)
- TRBV20OR9-2 (T cell receptor beta variable 20/OR9-2 (non-functional))
- NOCT (nocturnin)
- B3GAT1 (beta-1,3-glucuronyltransferase 1)
- MIR148A (microRNA 148a)
